Disease: Finnish type amyloidosis
Species: Homo sapiens
Database: Rat Genome Database disease ontology annotations
Description: An amyloidosis that is characterized by abnormal deposits of amyloid protein that mainly affect the eyes, nerves and skin and has material basis in mutations in the gelsolin gene (GSN), and has symptom corneal lattice dystrophy, has symptom bilateral facial paralysis, has symptom cutis laxa.
Identifier: DOID:0050637
Synonyms: AGel amyloidosis; amyloid cranial neuropathy with lattice corneal dystrophy; amyloidosis 5; amyloidosis due to mutant gelsolin; amyloidosis V; cerebral amyloid angiopathy, GSN-related
Parent terms: is a primary cutaneous amyloidosis; is a lattice corneal dystrophy
Evidence codes: EXP inferred from experiment; IAGP association of genotype and phenotype

Genes annotated directly (1):
- GSN (gelsolin): EXP from CTD; IAGP from ClinVar; IAGP from OMIM; 6 more
